Organism: Mus musculus
Source: TargetScan Mouse
Method: predicted from conserved seed matches in 3' UTRs; 8mer sites are usually the strongest, then 7mer-m8 and 7mer-A1

Predicted targets whose best site is 7mer-1a (71):
- Arid1a (AT-rich interaction domain 1A)
- Zfand5 (zinc finger, AN1-type domain 5)
- Zfp516 (zinc finger protein 516)
- Kpna3 (karyopherin subunit alpha 3)
- Ltc4s (leukotriene C4 synthase)
- Prorsd1 (prolyl-tRNA synthetase domain containing 1)
- Adnp (activity-dependent neuroprotective protein)
- Nfia (nuclear factor I/A)
- Ube2k (ubiquitin-conjugating enzyme E2K)
- Cep15 (centrosomal protein 15)
- Nhej1 (non-homologous end joining factor 1)
- Jdp2 (Jun dimerization protein 2)
- R3hdm2 (R3H domain containing 2)
- Frk (fyn-related kinase)
- Homer1 (homer scaffolding protein 1)
- Stk24 (serine/threonine kinase 24)
- Dhx40 (DEAH-box helicase 40)
- Kcnh7 (potassium voltage-gated channel, subfamily H (eag-related), member 7)
- Memo1 (mediator of cell motility 1)
- Rc3h1 (RING CCCH (C3H) domains 1)
- Zfpm2 (zinc finger protein, multitype 2)
- Runx1t1 (RUNX1 translocation partner 1)
- Nr3c2 (nuclear receptor subfamily 3, group C, member 2)
- Dnaaf9 (dynein axonemal assembly factor 9)
- Cdkn1b (cyclin dependent kinase inhibitor 1B)
- Ebf1 (early B cell factor 1)
- Slc30a5 (solute carrier family 30 (zinc transporter), member 5)
- Phf12 (PHD finger protein 12)
- Chst7 (carbohydrate sulfotransferase 7)
- Trim33 (tripartite motif-containing 33)
- Usp47 (ubiquitin specific peptidase 47)
- Patl1 (protein associated with topoisomerase II homolog 1 (yeast))
- Tmem33 (transmembrane protein 33)
- Zxdc (ZXD family zinc finger C)
- Lrp2 (low density lipoprotein receptor-related protein 2)
- Pou4f2 (POU domain, class 4, transcription factor 2)
- Ark2c (arkadia (RNF111) C-terminal like ring finger ubiquitin ligase 2C)
- S1pr1 (sphingosine-1-phosphate receptor 1)
- Rad51d (RAD51 paralog D)
- Ric3 (RIC3 acetylcholine receptor chaperone)
- Ldlrad4 (low density lipoprotein receptor class A domain containing 4)
- Vcan (versican)
- Kdm6a (lysine (K)-specific demethylase 6A)
- Fbxo33 (F-box protein 33)
- Plxdc2 (plexin domain containing 2)
- Lrrc40 (leucine rich repeat containing 40)
- Vkorc1l1 (vitamin K epoxide reductase complex, subunit 1-like 1)
- Ppp2ca (protein phosphatase 2 (formerly 2A), catalytic subunit, alpha isoform)
- Slitrk2 (SLIT and NTRK-like family, member 2)
- Rnf111 (ring finger protein 111)
- Rin2 (Ras and Rab interactor 2)
- Casz1 (castor zinc finger 1)
- Unc80 (unc-80, NALCN activator)
- Galnt13 (polypeptide N-acetylgalactosaminyltransferase 13)
- Dyrk1a (dual-specificity tyrosine phosphorylation regulated kinase 1a)
- Igf1r (insulin-like growth factor I receptor)
- Adgrl3 (adhesion G protein-coupled receptor L3)
- Rab18 (RAB18, member RAS oncogene family)
- Gabrb2 (gamma-aminobutyric acid type A receptor subunit beta 2)
- Suz12 (SUZ12 polycomb repressive complex 2 subunit)
- Mknk1 (MAP kinase-interacting serine/threonine kinase 1)
- Adipor2 (adiponectin receptor 2)
- Pclo (piccolo (presynaptic cytomatrix protein))
- Dlgap4 (DLG associated protein 4)
- Leap2 (liver-expressed antimicrobial peptide 2)
- Polr3g (polymerase (RNA) III (DNA directed) polypeptide G)
- Ndfip1 (Nedd4 family interacting protein 1)
- Pag1 (phosphoprotein associated with glycosphingolipid microdomains 1)
- Lin28b (lin-28 homolog B)
- Atp13a3 (ATPase type 13A3)
- Bend4 (BEN domain containing 4)

Predicted targets whose best site is 7mer-m8 (106):
- Abi3 (ABI family member 3)
- Zfp292 (zinc finger protein 292)
- Hoxa3 (homeobox A3)
- Gm9938 (predicted gene 9938)
- Trak2 (trafficking protein, kinesin binding 2)
- Tbl1xr1 (Tbl1x/y related 1)
- Wdr41 (WD repeat domain 41)
- Tmed2 (transmembrane p24 trafficking protein 2)
- Plcxd3 (phosphatidylinositol-specific phospholipase C, X domain containing 3)
- Pcdh1 (protocadherin 1)
- Shroom1 (shroom family member 1)
- Rbis (ribosomal biogenesis factor)
- Thsd7a (thrombospondin, type I, domain containing 7A)
- Dimt1 (DIM1 rRNA methyltransferase and ribosome maturation factor)
- Actn1 (actinin, alpha 1)
- Ddx3x (DEAD box helicase 3, X-linked)
- Ubl7 (ubiquitin-like 7 (bone marrow stromal cell-derived))
- Shc3 (src homology 2 domain-containing transforming protein C3)
- Shoc2 (Shoc2, leucine rich repeat scaffold protein)
- Irf2 (interferon regulatory factor 2)
- Calb1 (calbindin 1)
- Dock9 (dedicator of cytokinesis 9)
- Kctd15 (potassium channel tetramerisation domain containing 15)
- Baz1b (bromodomain adjacent to zinc finger domain, 1B)
- Fer (FER tyrosine kinase)
- Rassf3 (Ras association (RalGDS/AF-6) domain family member 3)
- Xpo5 (exportin 5)
- Stn1 (STN1, CST complex subunit)
- Ttc17 (tetratricopeptide repeat domain 17)
- Socs3 (suppressor of cytokine signaling 3)
- Pja2 (praja ring finger ubiquitin ligase 2)
- Usp9x (ubiquitin specific peptidase 9, X chromosome)
- Lsm12 (LSM12 homolog)
- Fbxl7 (F-box and leucine-rich repeat protein 7)
- Nr4a2 (nuclear receptor subfamily 4, group A, member 2)
- Rasgrp4 (RAS guanyl releasing protein 4)
- Pnrc1 (proline-rich nuclear receptor coactivator 1)
- Cpsf7 (cleavage and polyadenylation specific factor 7)
- Sdccag8 (serologically defined colon cancer antigen 8)
- Fbxo42 (F-box protein 42)
- Pdap1 (PDGFA associated protein 1)
- Traf7 (TNF receptor-associated factor 7)
- Gjc1 (gap junction protein, gamma 1)
- Arrdc3 (arrestin domain containing 3)
- Add3 (adducin 3)
- Rnf34 (ring finger protein 34)
- Serp1 (stress-associated endoplasmic reticulum protein 1)
- Muc19 (mucin 19)
- Cdyl2 (chromodomain protein, Y chromosome-like 2)
- Kdr (kinase insert domain protein receptor)
- Slitrk5 (SLIT and NTRK-like family, member 5)
- Tomm22 (translocase of outer mitochondrial membrane 22)
- Ets1 (Ets proto-oncogene 1, transcription factor)
- Eps8l1 (EPS8 signaling adaptor L1)
- Cdv3 (carnitine deficiency-associated gene expressed in ventricle 3)
- Ankrd27 (ankyrin repeat domain 27)
- Stt3b (STT3, subunit of the oligosaccharyltransferase complex, homolog B (S. cerevisiae))
- Cdk13 (cyclin dependent kinase 13)
- Dync1li2 (dynein, cytoplasmic 1 light intermediate chain 2)
- Rnf44 (ring finger protein 44)
- Sema4g (sema domain, immunoglobulin domain (Ig), transmembrane domain (TM) and short cytoplasmic domain, (semaphorin) 4G)
- Nck2 (non-catalytic region of tyrosine kinase adaptor protein 2)
- Usp3 (ubiquitin specific peptidase 3)
- Stx1b (syntaxin 1B)
- Wdr45b (WD repeat domain 45B)
- Pnisr (PNN interacting serine/arginine-rich)
- Nrxn1 (neurexin I)
- Hnrnpl (heterogeneous nuclear ribonucleoprotein L)
- Slc17a6 (solute carrier family 17 (sodium-dependent inorganic phosphate cotransporter), member 6)
- Derl2 (Der1-like domain family, member 2)
- Tjp1 (tight junction protein 1)
- Diablo (diablo, IAP-binding mitochondrial protein)
- Mtf2 (metal response element binding transcription factor 2)
- Rasl10b (RAS-like, family 10, member B)
- Snx11 (sorting nexin 11)
- Nrg1 (neuregulin 1)
- Eif2ak1 (eukaryotic translation initiation factor 2 alpha kinase 1)
- Secisbp2l (SECIS binding protein 2-like)
- Glis3 (GLIS family zinc finger 3)
- Gabarap (gamma-aminobutyric acid receptor associated protein)
- Cd47 (CD47 antigen (Rh-related antigen, integrin-associated signal transducer))
- Kdm3b (KDM3B lysine (K)-specific demethylase 3B)
- Unc5b (unc-5 netrin receptor B)
- Ipo7 (importin 7)
- Wtap (WT1 associating protein)
- Ranbp3 (RAN binding protein 3)
- Pgap2 (post-GPI attachment to proteins 2)
- Papolg (poly(A) polymerase gamma)
- Fign (fidgetin)
- Baz2b (bromodomain adjacent to zinc finger domain, 2B)
- Slc39a5 (solute carrier family 39 (metal ion transporter), member 5)
- Tvp23a (trans-golgi network vesicle protein 23A)
- Tnrc6b (trinucleotide repeat containing 6b)
- Inpp5k (inositol polyphosphate 5-phosphatase K)
- Atp11c (ATPase, class VI, type 11C)
- Rfx7 (regulatory factor X, 7)
- Zfyve16 (zinc finger, FYVE domain containing 16)
- Yipf6 (Yip1 domain family, member 6)
- Gm10295 (predicted gene 10295)
- Rims4 (regulating synaptic membrane exocytosis 4)
- Zfp704 (zinc finger protein 704)
- Ptbp2 (polypyrimidine tract binding protein 2)
- Tubb5 (tubulin, beta 5 class I)
- Luc7l3 (LUC7-like 3 (S. cerevisiae))
- Znrf1 (zinc and ring finger 1)
- Galnt7 (polypeptide N-acetylgalactosaminyltransferase 7)

Predicted targets whose best site is 8mer (52):
4930523C07Rik Aagab Acot11 Adgrf5 Brd1 Cacnb4 Caln1 Camk4 Cdc50a Cdk14 Cds2 Cept1 Clock Col8a1 Cpeb1 Ctnnd1 Cyp8b1 Dcaf5 Eed Eif3j1 Enoph1 Epdr1 Fli1 Fzd5 Gdap2
Gm28635 Gm5464 Gpx4 Hykk Kcnj2 Kif1b Lgi3 Lnpk Lratd1 Mettl25b Mfsd12 Mylip Nhlrc4 Nlk Oprd1 Peak1 Ppp1r12a Prep Ptp4a2 Rab3il1 Rfx4 Sox11 Spindoc Taf4 Tnpo1
Ube2w Zfp606

microRNA family: miR-455-5p
